Set: m2 part of paranigral nucleus
Species: Mus musculus (genes given as human orthologs)
Database: Harmonizome dataset Allen Brain Atlas Adult Mouse Brain Tissue Gene Expression Profiles
Set type: tissue
Association: gene-tissue associations by differential expression of gene across tissues
Measurement: gene expression by in situ hybridization

High expression (840):
CHRNA1, HCAR2, CHRDL1, CFAP20DC, CD69, TACR3, IL31RA, UGT1A1, EGFR, FGF3, ARID1B, DPH2, CHRNA5, USHBP1, AHCTF1, NTF3, FZD2, RGN, PAX7, CMKLR1, P2RX3, IRX3, SLC25A13, SPMAP1, ANKK1,
HTR1A, SERPINA11, OR52H1, IFIT1, SDC2, ZCCHC17, CSNK1G3, SLC6A3, DDX42, NFYA, CHRM5, SHCBP1L, MYD88, GABRP, SPMAP2L, FOXA1, C14orf93, SNX33, GHR, RTP2, RAB9A, SGCZ, MAB21L1, ART5, NTSR1,
PFAS, PRR5L, AGMO, KCTD21, PDE3A, SLC15A3, EXOSC10, HINT2, NTRK3, USP51, MRC1, SHISA6, BECN1, NOTO, KLHL5, CREBZF, SLC6A1, ZNF804B, SLC39A4, GPR19, APBA1, ITPK1, CASR, SRFBP1, ACP7,
SLC6A13, MUSTN1, NOTCH4, TRAPPC5, CNTRL, KANSL1L, PAX3, GRN, ARRDC2, MCEMP1, LRRC55, VAPB, COL11A1, TMTC4, CRISP1, SLC22A6, NOXA1, TYW5, CHRNA2, OR4D5, AIDA, TNN, TGIF2, EBF2, SLC46A2,
PATE2, CLDN5, MGAM, BLOC1S3, USF3, SHCBP1, GLCE, SLC17A8, AGGF1, ERBB4, TSPAN8, IL5, NEDD9, SAP18, PARM1, PKD1L2, RET, ABAT, PTGR2, FRMD4A, MMP23B, OR1J1, DNLZ, ALDH1A1, ZNF91,
ABCC4, ROPN1L, LPAR1, BACE1, INSYN1, SLC6A12, AKR1B1, IL36B, FBN1, CACYBP, KCND3, CRTC3, WNT5A, MAGEE1, CTNNA1, TWIST2, KBTBD2, COLGALT1, BPNT1, TEX11, LTBP1, FKBP10, PAX4, CNR2, PCDHGA2,
CYTH1, GRP, SLC30A1, MYL9, CREBRF, BATF3, IL7R, CHCHD1, MARVELD1, GPR160, ZNF593, LCLAT1, ATG9B, PALLD, ZNF865, MSH3, DRAM1, USP37, ARL2BP, NHLH1, ACMSD, ASIC3, CADPS2, EN1, DCTN3,
DENND2B, RRH, IZUMO1, HAUS6, PGC, YEATS4, DNAJC1, STAT6, MICU2, JAML, ADH5, SUSD3, TRIP11, FAM163A, PLPP5, A4GALT, NUP210, RAD51C, ERP44, SERPINA10, FIGN, EPHX3, SLC25A11, NLRC4, ARHGAP29,
EBPL, SNAPC1, BTBD3, ANGPTL3, DNER, CSHL1, LOC102723899, ARID1A, ADH4, EBF1, SIRT4, PATZ1, EOGT, SH2D1A, CASTOR2, TNIP3, RLN1, DLK1, C18orf54, CHRNB3, CRYBA2, A1BG, DCC, PBX3, SARDH,
CNTLN, KMT5B, TFPI, CLU, CHRNB2, ATF7, GLS, AP3B1, PSMB8, RNMT, PCDHA3, KLF2, ESAM, KDM8, RETREG2, IGFBP3, SYCE3, GHSR, DBX1, SLFNL1, PTGER4, NSUN3, CYTH4, TBATA, EPCAM,
OPN4, PPP1R3A, C1S, NME5, COLEC12, PLB1, IZUMO3, ANKRD65, ARHGEF6, BBS4, DCAF11, AVPR1A, CLNK, EYA1, ICAM1, LRRC3B, NRIP2, NHLH2, SNAPC3, CRIP1, CACNA2D2, NAA50, GRIP2, CCDC83, TSPAN6,
PTPRU, UBL4B, EPHX2, CMBL, C4orf51, SLC39A7, B3GALT1, FGD6, CHCHD4, KXD1, PTP4A3, DDC, GFRA1, ARMC12, BLOC1S4, PURG, UTF1, KLHL34, ZNF639, CFAP97, TSPAN3, ECH1, CXCL12, USF2, PCDHB16,
WTIP, SGCD, ADGRV1, BTNL9, TMEM229A, SMOC1, IQCJ, CISH, USP40, CKAP2L, MST1, NOM1, SLC25A43, SUCO, STXBP2, BNIP3L, GCH1, STPG4, TEX35, MYH13, MYOM3, SMG6, SLC38A5, TMEM33, NTRK1,
ATAD2, ANKRD24, PPP1R3D, MEIS3, GYS2, VPS18, KCNQ4, ENPP1, OPN1LW, ZBED5, XRCC3, AGPAT2, TBCE, SPOPL, ZNF652, RAB44, ANKRD6, KRT84, RAD51, LCN9, XRN2, WIPF2, IRX2, UNC45B, GSC2,
CFD, GET1, VASH2, ILF3, FAM193A, POU2AF3, ZFP3, CFH, IQUB, CUBN, CLIP2, ZDHHC11, TCHHL1, VWF, PRR18, SNX5, XRCC2, LSM10, VPS50, NTN1, C11orf86, FHL5, PEX12, SH2D7, BMX,
HDAC5, LYPD3, GCC1, MS4A13, MATCAP1, NANOG, AP3S2, FLT1, ITGB1, STAT4, DCSTAMP, PPP1R10, BTG4, SLFN5, TPD52, NOS3, HACD4, LOC100129361, GDPD4, ZFYVE16, TMEM39B, BTK, OR52B2, HSPA13, TMEM185B,
KEAP1, GFRA3, EBI3, PABPN1, ILDR1, EPHB4, PAH, FAM184A, USP53, MPPED2, CLEC12A, LRIT2, ULBP1, APOC2, FGD5, FAM3C, SLC16A3, CNN1, LEP, DCTN4, ZNF43, MBOAT1, COX19, IDI1, C1D,
PIK3R4, SRD5A1, OR6K2, PTGER1, UMOD, SLC10A4, OR2T8, NATD1, MGAT4C, VPS52, AK2, ANTXR1, HGD, AP5S1, SI, FGF21, ZNF286A, IFITM3, EFEMP1, FSCN3, GPR22, CLSPN, VTN, REST, LUM,
ATG2B, DUSP2, SLC18A2, KIAA1328, MEI4, SNRPD2, PDCD1, C11orf58, LRRC71, FOXJ2, RGS5, FBLN1, VASH1, PITX2, TAAR6, C11orf65, ST6GALNAC3, PIGP, EPB41L4A, ZG16, SAMHD1, RHBDL2, IL20RB, RUSC2, NMRAL1,
QPRT, APOE, RASA1, DPT, RIT2, GIMAP4, MAMSTR, CNBD2, ACOX1, KCNG3, RNF135, ELF2, HSPA4, MTX2, WFDC1, ANXA1, SPIDR, ASNSD1, COL4A5, EPHA5, SLC26A1, TOP2B, SNAPC5, OTP, FAM174C,
RBM4, CDH1, KRTCAP2, CDH8, HMCN1, NDRG2, MKRN2OS, CARMIL3, SLC29A3, B3GALT4, TBC1D8B, CLEC14A, FCER1G, FLRT3, SEPTIN3, PHF12, SLC33A1, PARVB, GPR65, LYZ, INTS8, PPCDC, CTXN2, IRF8, EPHB3,
LRPAP1, CTBP1, PCDHA2, ITGB3BP, MAMDC2, CCNDBP1, LPL, PTPRB, LCTL, NR1I3, CPB2, PTPRC, CRB1, TRAP1, HNMT, FAM124B, CREB5, TRPV1, RMDN2, TMPO, PLEKHM1, IFI16, PSMG3, PKD2L2, SLC16A5,
SLC8B1, CDK2AP2, AP5B1, DYNLT5, GPER1, ALDOB, CYB561D2, IL13RA2, RAP1B, DCLRE1A, BRCA1, CLEC4M, PLOD1, GLRA3, LAD1, ZNF567, SERINC1, SUPT4H1, IL1RN, ETV4, GALM, GGCX, PIGV, EPCIP, CSF1,
ART1, DAAM2, SOX14, ASTN1, OR3A3, SLC14A2, KLRB1, PNOC, TMLHE, TMEM79, NIPSNAP2, FSD2, NENF, SSC5D, GJB3, SLC67A1, CLK1, OR4E2, FCGR2B, ACACA, CERS2, NUPR1, LAMC1, ZNF180, GPX5,
OR56A3, LPAR5, IPO9, MR1, EQTN, MEX3C, GPR55, FDFT1, TIMCC, EPHA6, MARCHF4, PRDM6, LAMP3, HEPHL1, ERO1A, TCEAL6, ID1, GLRA2, TSLP, DCN, BBX, C19orf38, ABT1, OSMR, SCG2,
PLD2, TNFRSF13C, ARHGEF39, CNIH3, RPE65, TFCP2L1, PLA2G2F, UBQLNL, SDAD1, ACOXL, IDO1, MAPK1IP1L, TRAF4, OSBPL9, IL10RB, SLC6A4, DACH2, VDR, SLCO2A1, BMP8A, RSBN1L, NUP210L, CRACR2B, CLPX, AQP8,
DENND1B, STAB1, PTX4, LCN2, ASB15, IVD, RDH16, MACROH2A2, FAH, NUTF2, PRR23A, EGFLAM, TCTA, CRYBB1, HYKK, GRTP1, XBP1, FEM1B, SDSL, CALCRL, DENND3, HTT, CNTNAP2, GRK4, ATP6V1G1,
APOOL, UGT2A1, SCRN1, TRPC6, ARX, C1QB, CA3, VSIG1, NIT2, CHURC1, TNFSF15, ELAVL3, FCMR, OGFOD3, TM4SF20, HOXD8, HP1BP3, CATSPER3, BOLL, BARD1, HHAT, DDX3X, CENPB, CDHR2, SLC22A13,
IGF1, CEMIP, MYOC, TBC1D4, ZDHHC16, NOL7, MTHFR, GPR179, SHROOM1, GALNT15, TLR8, SERPINI2, OR6N1, RBMS3, PDE6C, SLCO3A1, CHCHD5, SACK1D, KANK4, EN2, DNAJC5G, USE1, HELB, OR2C1, CIMAP1C,
CDC14B, KCNK9, GMPS, TMTC3, LIX1, BIRC2, RHCG, PTHLH, ETNK2, RIOX2, F2R, VIT, CD70, HLA-DQA1, TIMP3, DRD2, PDGFRB, RAB43, FGF20, VPS37C, HPX, COMMD2, DRAM2, LAG3, MPZL3,
RIMOC1, TPST1, SPATA7, COXFA4L3, C9orf85, OR52D1, CIRSR, CREB1, ITGA11, IRF1, EEF1E1, CERS3, RCAN3, TESPA1, CDH13, EMD, CDH20, FCGRT, NUP155, CCL4, YWHAQ, UBR4, ARID3B, PKD1L3, AKAP8L,
DENND6A, PCK1, ZNF565, LARGE2, NDUFA3, ZNRF1, POLE3, LOC102723903, CAPS2, VCL, MTNAP1, LPAR6, PTCHD3, ARL10, RNF152, ABCB7, OR4Q3, ALKBH1, HPS1, PI15, TKTL1, MAFK, MC3R, SPO11, PCDHGA6,
LRRC30, INSRR, SDCBP2, CBLN4, CDH5, B3GAT1, ACSL1, IGF2, CDC42EP5, CHRNB1, AKR1D1, PITHD1, RIMKLB, SLC17A4, CP, NTPCR, LHX1, FOXA2, VANGL2, LIPT1, MXRA8, PDGFD, TNFSF13, MUC15, RAG2,
NIM1K, LRRC8A, F8, TXNRD2, STK3, VPS51, PLXNC1, SLC5A9, CCDC177, GLT1D1, BGN, PBDC1, TMED10, GFAP, EPO

Low expression (741):
OAS3 IQCC SLC10A5 TAF1C MLLT10 TBP MRPL41 SELENOO ZNF469 GK KLHL12 FOXR2 TBC1D22B AP4S1 PEBP4 CDC26 OPA3 SEPHS2 DNAH10 PRRG2 ERP27 CAPG GPR63 APBA2 SCAMP2
LOC646862 ZNF507 RPS6KA1 TLN2 RASA3 DDX46 RNF20 TMEM215 TOMM34 SLC10A3 SPP2 JAGN1 CZIB ITPA ITPRIP ATP5MF-PTCD1 VEGFC POLR2E ATP4B TBC1D2 TAF3 ZNF287 MTMR3 PIM3 PIWIL1
PLEKHO2 JPT2 SOX30 MSC XPO5 JAZF1 RALY PRADC1 IFT140 CSNK2A2 DDX28 SLCO5A1 DUOX1 JAKMIP2 IMP4 RAB4B LCN8 TREH LZTS1 RAB5IF PRELID3A GIMAP1-GIMAP5 DIXDC1 KATNIP LCMT2
GIT1 IL18RAP CLEC4F OBSCN SLC12A9 PLCH2 OR5AR1 S100A14 VPS45 FAM163B PFKFB1 HMGXB4 RFX2 C1orf146 UNC13D SLC7A14 TPRG1 C3orf62 KCNS2 ACR SOST COX18 TNFSF8 RABGEF1 SORBS1
DNAH14 ECHDC2 SNTB2 ADIPOR1 CDHR5 ROBO3 TNFRSF13B TMEM102 LACTB DNAAF3 CFAP69 EIF1AD MAPK14 MANBAL PGM5 PRKD2 SLC50A1 CEP76 GUCA2A STPG3 YRDC MSTN ADAM2 SLC17A7 SCMH1
CCDC191 PRKCD EYA2 PATL1 ANKRD9 ELAPOR2 NOC4L SLC17A5 NCAPD2 HHIPL1 LRRC1 CDCP1 NT5DC2 RNF126 FAT1 SACK1A HEY2 PLA2G4F INSM1 TMEM60 NFKBIZ MDGA2 SRL CA11 TIMM21
ODAD3 DMRTC2 TAB1 ARF4 ZNF583 REV1 RTN4RL2 PSMD6 SUN3 CABCOCO1 LGR4 DRC5 SEH1L MECOM TRIM42 BRPF1 ARL14EPL CYTH2 FAM228A NCKAP1L CYP4A22 JPH1 ABCC10 KIF2B VPS8
PGBDF PHRF1 GDNF QTRT2 SPATA46 OBP2B ZNF646 DDHD2 MAFB PHOSPHO1 PORCN MLEC INTS7 LPCAT2 CARMIL1 TADA3 NPM2 B3GNT5 OIT3 CTSW ZBTB26 TXLNA CWC27 LRRK1 SLC25A16
NAALADL1 THAP12 DHRS7 SEPHS1 DEXI HIRA CALU PPP1R3G GSKIP NDUFB3 ATL2 MTDH PDZD8 SCYL2 ETV1 SYTL1 HMG20B SKA1 ETV3 C9orf50 SVIL OXR1 ANKRD45 IFT20 LGALSL
ARL14 KHDC4 GALK2 CCDC159 ARB2A TEX46 FBXO31 RAMP3 PPIL4 CREBBP PTPRR GFY DZIP1L ATP23 MESP2 GPBP1L1 GOLGA2 STK38L MED25 RBM41 HIF1AN C2orf69 ADGRG7 NOL9 NAB1
RPS6KB1 TFDP1 LMNB1 TMEM17 MSL2 SPOCK1 SLC26A9 IL40 TMCO6 BUD23 RNF146 PUS3 IGSF6 FAM221A THOC2 BAG4 WBP11 SDR9C7 IL13 PRP4K MEIOC R3HCC1L ZNF775 ASXL1 CYP1A2
TP63 IL23A PLEKHA8 OOEP ZNF106 KCTD2 MTMR12 TACC3 NAT14 ACE2 SEC16B GDPD1 HYAL2 C19orf67 DUSP18 UBALD1 ZBTB25 IRAG2 NAAA TNFRSF25 DCUN1D3 FLVCR1 GABRA5 MTR CIPC
EXOC3L1 GSTCD SLC41A2 SPIN4 LYAR PPP3R1 TTLL11 FKBP8 DDA1 BORCS8 SERPINB7 HAT1 TET3 PDE10A CSTPP1 ELOVL4 SAP30L MAP3K5 HPS6 ZKSCAN1 BRAP CRTC1 TOMM40 SPOUT1 ERCC6L2
FRS2 STAC EDEM2 FIRRM KIF3B ZCCHC3 DACT2 EXOC4 FBXL20 FBXL9P G0S2 GTPBP2 TRIAP1 CCDC9 LOC728763 WWC2 KLF12 HARBI1 ZNF235 GPR39 RETREG3 GBGT1 ABO PWWP2B CCDC110
XRN1 CSE1L EHD1 WDR82 TMEM71 SLC25A20 FBXW9 UPK2 REM2 USP13 CENPK HDAC9 NUP62 THRSP KCNG1 NUP85 GPATCH2L SLC4A11 VNN1 DIMT1 SUPV3L1 CSTF1 KCNV1 PIN1 MEF2A
LMTK2 PSMD2 PPDPF LOC101928220 BORA RBM28 MYO7A ANKRD26 PSCA HEBP1 SLCO2B1 FNDC11 ZYG11A ZDHHC1 RASL10A ASGR2 HYCC1 SHLD2 GCM2 GORAB ZWILCH VTI1A MUTYH GPR3 XPOT
PIEZO2 FGF9 FABP1 RFC5 KRT4 RBMX BRIX1 B3GALNT2 ADORA1 RHBDD3 ADGRD1 KCTD13 RBP2 RNF181 ASPRV1 CRKL ZNF580 C1orf210 SP2 MYOF CA7 CLMB TIMMDC1 SLC66A2 PLEKHG4
MYORG GMEB2 ZGPAT TEPSIN ERCC3 CYRIB TSSK2 LARP6 HAGH KCNA7 TMEM131 VGLL3 ERC1 SRA1 CTR9 KCTD18 KNOP1 TSEN2 IFT43 FGD1 CENATAC ZNF319 MCEE RAB40B GPATCH1
CTCF HPGDS GLMN RAB38 TOGARAM1 CTRB2 GATA6 FAM20A ARL5B OSTF1 TESC ST6GALNAC6 ZNF668 SHISA4 MMP20 NOL8 SLC41A1 RHOBTB1 SAXO4 NSMCE3 RPAIN NQO1 CUL9 CD40LG TBXA2R
HMX2 C6orf120 LLPH TBX4 RPRD2 IRS2 TMEM120A TBX15 GCC2 NXT1 TIPE2 MYL1 ODAD2 TNNI2 CDC42SE2 TMEM252 PPP3CA METTL23 KLF8 IPPK SH3BP5 PLA2G4D PTCHD4 KLF9 CXCR6
PIK3CB RTF2 CITED2 TADA1 POP5 SLK METAP1 CDK8 KLK8 CCDC87 STOML3 ACTL7A TCEANC2 ZDHHC18 PHF6 TXLNG FGFR1OP2 MTERF1 ADAM21 INAVA ATXN3 UCMA NOCT DMXL1 FGD4
MRPL33 FNDC3B KAT6A PRDM16 COX11 NSD1 PRKCQ TNNC1 ING1 GYPC RAB8B ITGB1BP2 TYK2 FKBP7 TMCO5A CLMP PDE12 TCF20 SMYD5 NEU2 FOXN4 METTL24 GPR137C GCDH MAX
CCL20 DFFB TFE3 TICAM1 SF3B5 MFSD8 PRDM15 TIMM10B RASSF5 ST3GAL2 MLLT3 DNAJB5 CNTROB ATP9A NAGLU ANKMY1 EID2 ANKZF1 AHCYL1 FBXO16 OR52J3 COPS7B ZBTB16 DESI2 TENT4B
TNPO3 DNAH2 SEMA6B SUN2 ERI2 NFXL1 ARPP19 PGBD5 BDP1 TENT5D KLHL28 RAPGEF2 PCK2 SLC43A3 LALBA BICDL1 UBA1 YJU2B ANXA6 MYCL LOC390937 TRIM29 SYN2 CAMKK1 RANBP17
DCTN6 DDX10 ZNF48 PINX1 C11orf52 C3orf38 DPP7 ELP6 NDUFS4 LSM3 UBR1 PSPN MAK16 C1orf21 EIF1AX TRIM45 RUVBL2 DDX27 HNRNPM ADCY1 KLK7 HACL1 LVRN NASP XDH
SLC29A2 PCLO SUGP2 SEPTIN9 CBY2 CLIP1 MYO1F CENPE SMG5 AFG3L2 MAPK15 AMER3 TRIM6 IL12RB1 KLF10 HARS2 TUSC1 TRIM10 ZNF606 LCN12 WDR89 MB21D2 RBBP4 MIB1 TBPL2
TGFBRAP1 POR EIF5B C1orf159 NEK7 PTGES3L LIN37 TEX56P PLEKHO1 FAM117A RIPK1 SH3BP1 TWIST1 BTAF1 ISG20 VWC2 ADAMTS17 KLC3 GRIN2A FBXO46 TBL3 C5orf47 RITA1 LPP XYLT2
KLHL30 MAB21L4 CATSPERG CIDEC VPS53 PIWIL2 PLEC CYB5R2 CHRND PTPN3 SUN1 NAT10 UNC5C ACAP3 STXBP5 TENT4A B4GALT2 ZKSCAN3 CD2AP GNG10 HOXC8 KCND1 TAX1BP1 SRSF9 INF2
CACNB4 NT5C1B LYSMD2 ROR2 SLC4A5 CCNY MED9 CAV2 TMEM14A ZDHHC8 STIM2 REL PSKH1 PAIP1 HELZ CCDC14 ZGRF1 HEYL AWAT1 ZBTB45 MBOAT2 TIMM9 AIFM3 DHX38 MIER2
PHF5A HECW1 CHST14 ZNF800 FAM171A1 IL21R PCNX2 PDCD11 PSRC1 WFDC9 NEUROD2 NAA40 SEC13 ENDOU LHX6 CPEB1
